RILPL1 (Homo sapiens): relations recorded in MSigDB transcription factor motif sets

RILPL1 has its expression controlled by CBFA2T2; CBFA2T3; NRF1; RUNX1; SPI1.